Organism: Homo sapiens
Source: Enrichr library Rummagene transcription factors
Set type: gene sets mined from supplementary tables of open-access papers
Resource: https://rummagene.com/

Genes (28):
FCGR2A, CCR3, S100A7, S100A7A, ADAM33, IL18, SDAD1, CD55, CD14, RNASE2, EPX, IFNLR1, FOXJ1, NOD2, HAVCR2, S100A7P3, CCL5, GATA3, IL33, CCL26, IL4R, IL2, FOXP3, ITK, RNASE3,
IL13, CCL24, MS4A2

Set: PMC3559641-pone.0053975.s005.xls-Blad1-TABLE S5 Minor Allele Frequencies MAF And P-values For Hardy-Weinberg HW Association And Skin Prick Test In The Swedish Population MAF
Study: PMC3559641
